Disease: isolated microphthalmia 7
Species: Rattus norvegicus
Database: Rat Genome Database disease ontology annotations
Description: An isolated microphthalmia characterized by unilateral microphthalmia that has material basis in caused by mutation in the GDF3 gene on chromosome 12p13.
Identifier: DOID:0060838
Synonyms: MCOP7
Parent terms: is a autosomal dominant disease; is a isolated microphthalmia
Evidence codes: ISO sequence orthology

Genes annotated directly (1):
- Gdf3 (growth differentiation factor 3): ISO from OMIM; ISO from ClinVar PMID:25741868
